# Fertilization

Organism: Homo sapiens
Source: Harmonizome dataset Reactome Pathways 2014
Set type: pathway

The union of gametes of opposite sexes during the process of sexual reproduction to form a zygote. It involves the fusion of the gametic nuclei (karyogamy) and cytoplasm (plasmogamy). (Gene Ontology, GO_0009566)

Genes (26):
ZP3, IZUMO2, ADAM21, B4GALT1, ZP2, ZP1, CATSPER2, ADAM2, KCNU1, CD9, CATSPERG, CATSPER4, CATSPERB, CATSPERD, ADAM20, ZP4, CATSPER3, SPAM1, IZUMO1, IZUMO4, ADAM30, CATSPER1, IZUMO3, OVGP1, HVCN1,
ACR

Link: http://www.reactome.org/PathwayBrowser/#/R-HSA-1187000
